# RP11-476D10.1

Organism: Homo sapiens
Source: LncTarD

Positively regulated targets (2):
- BCL2 (BCL2 apoptosis regulator): Papillary thyroid carcinoma, ceRNA(miR-138-5p), cell proliferation(+);cell invasion(-);cell autophagy(-);apoptosis process(-); PMID 31102261
- LRRK2 (leucine rich repeat kinase 2): Papillary thyroid carcinoma, ceRNA(miR-138-5p), cell proliferation(+);cell invasion(-);cell autophagy(-);apoptosis process(-); PMID 31102261

Negatively regulated targets (3):
- MAP1LC3B (microtubule associated protein 1 light chain 3 beta): Papillary thyroid carcinoma, ceRNA(miR-138-5p), cell proliferation(+);cell invasion(-);cell autophagy(-);apoptosis process(-); PMID 31102261
- BAX (BCL2 associated X, apoptosis regulator): Papillary thyroid carcinoma, ceRNA(miR-138-5p), cell proliferation(+);cell invasion(-);cell autophagy(-);apoptosis process(-); PMID 31102261
- BECN1 (beclin 1): Papillary thyroid carcinoma, ceRNA(miR-138-5p), cell proliferation(+);cell invasion(-);cell autophagy(-);apoptosis process(-); PMID 31102261
